NRSN2 (Homo sapiens): relations recorded in curated interaction databases

NRSN2 interacts with ANKZF1 (IntAct/HPRD) [PMID 16169070]; CD1B (IntAct/BioGRID) [PMID 26186194, 28514442, 33961781]; FAM234B (IntAct/BioGRID) [PMID 28514442, 33961781]; FITM2 (IntAct/BioGRID) [PMID 28514442, 33961781]; GOLM1 (IntAct/HPRD) [PMID 16169070]; LMBR1L (BioGRID) [PMID 31073040]; MANSC1 (IntAct/BioGRID) [PMID 28514442, 33961781]; MZT2B (BioGRID) [PMID 33961781]; PDGFRB (BioGRID) [PMID 33961781]; RNF149 (BioGRID) [PMID 33961781]; RUSF1 (BioGRID) [PMID 33961781]; SGTA (IntAct/BioGRID) [PMID 32296183]; TACSTD2 (BioGRID) [PMID 33961781]; TSPAN10 (BioGRID) [PMID 33961781]; ZDHHC17 (IntAct/BioGRID) [PMID 26186194, 28514442].